Organism: Homo sapiens
Source: Enrichr library Jensen TISSUES (part 2 of 3)
Set type: genes or proteins expressed in a tissue or cell type
Resource: http://tissues.jensenlab.org/

Genes, continued:
GSS, GSTCD, GSTK1, GSTM1, GSTM2, GSTM3, GSTM4, GSTM5, GSTO1, GSTP1, GSTT1, GSTT2, GSTT2B, GSTZ1, GTF2A1, GTF2A2, GTF2B, GTF2E1, GTF2E2, GTF2F1, GTF2F2, GTF2H1, GTF2H2, GTF2H2C, GTF2H3,
GTF2H4, GTF2I, GTF2IRD2, GTF2IRD2B, GTF3C1, GTF3C2, GTF3C3, GTF3C4, GTF3C5, GTF3C6, GTPBP1, GTPBP10, GTPBP3, GTPBP4, GTPBP6, GUCD1, GUCY1A2, GUCY1B1, GUF1, GUK1, GULP1, GUSB, GXYLT1, GYG1, GYPC,
GYS1, GYS2, GZMA, GZMB, GZMH, GZMK, H1-0, H1-1, H1-10, H1-2, H1-3, H1-4, H1-5, H1-6, H2AC1, H2AC11, H2AC12, H2AC13, H2AC14, H2AC15, H2AC16, H2AC17, H2AC18, H2AC19, H2AC20,
H2AC21, H2AC25, H2AC4, H2AC6, H2AC7, H2AC8, H2AX, H2AZ1, H2AZ2, H2BC1, H2BC10, H2BC11, H2BC12, H2BC13, H2BC14, H2BC15, H2BC17, H2BC18, H2BC21, H2BC26, H2BC3, H2BC4, H2BC5, H2BC6, H2BC7,
H2BC8, H2BC9, H3-3A, H3-3B, H3-4, H3-5, H3BQZ7, H3C1, H3C10, H3C11, H3C12, H3C13, H3C14, H3C15, H3C2, H3C3, H3C4, H3C6, H4C1, H4C11, H4C12, H4C13, H4C14, H4C15, H4C16,
H4C2, H4C3, H4C4, H4C5, H4C6, H4C8, H4C9, H6PD, H7C1X1, HABP2, HABP4, HACD2, HACD3, HACE1, HACL2, HADH, HADHA, HADHB, HAGH, HAND2, HAPLN1, HARS1, HARS2, HAS1, HAT1,
HAUS4, HAUS6, HAUS8, HAVCR2, HAX1, HBA1, HBA2, HBB, HBD, HBE1, HBG1, HBG2, HBP1, HBS1L, HBZ, HCCS, HCFC1, HCFC2, HCK, HCLS1, HDAC1, HDAC10, HDAC2, HDAC3, HDAC4,
HDAC5, HDAC6, HDAC7, HDAC8, HDAC9, HDDC2, HDDC3, HDGF, HDGFL2, HDGFL3, HDHD2, HDHD3, HDHD5, HDLBP, HEATR1, HEATR3, HEATR4, HEATR5B, HEATR6, HEBP1, HEBP2, HECA, HECTD1, HECTD3, HECTD4,
HELZ, HELZ2, HEMK2, HERC1, HERC2, HERC3, HERC4, HERC6, HERPUD1, HES1, HEXA, HEXB, HEXD, HEXIM1, HFE, HGH1, HGS, HGSNAT, HHIP, HIBADH, HIBCH, HIF1AN, HIF3A, HIGD1A, HIGD2A,
HIKESHI, HINT1, HINT2, HINT3, HIP1, HIP1R, HIRIP3, HK1, HK2, HK3, HKDC1, HLA-A, HLA-B, HLA-C, HLA-DMA, HLA-DMB, HLA-DOA, HLA-DOB, HLA-DPA1, HLA-DPB1, HLA-DQA1, HLA-DQA2, HLA-DQB1, HLA-DQB2, HLA-DRA,
HLA-DRB1, HLA-DRB5, HLA-E, HLA-F, HLA-G, HM13, HMBOX1, HMCES, HMCN1, HMG20A, HMGA1, HMGB1, HMGB2, HMGB3, HMGCL, HMGCLL1, HMGCS1, HMGN1, HMGN2, HMGN3, HMGN4, HMGN5, HMGXB4, HMOX1, HMOX2,
HNMT, HNRNPA0, HNRNPA1, HNRNPA1L2, HNRNPA2B1, HNRNPA3, HNRNPAB, HNRNPC, HNRNPCL1, HNRNPD, HNRNPDL, HNRNPF, HNRNPH1, HNRNPH2, HNRNPH3, HNRNPK, HNRNPL, HNRNPLL, HNRNPM, HNRNPR, HNRNPU, HNRNPUL1, HNRNPUL2, HOGA1, HOOK1,
HOOK3, HP1BP3, HPCA, HPCAL1, HPF1, HPRT1, HPS1, HPS3, HPS4, HPS5, HPS6, HPX, HRAS, HRNR, HS1BP3, HS2ST1, HSCB, HSD17B10, HSD17B11, HSD17B12, HSD17B4, HSD17B7, HSD17B8, HSDL1, HSDL2,
HSF1, HSF2, HSH2D, HSP90AA1, HSP90AB1, HSP90B1, HSPA13, HSPA14, HSPA1A, HSPA1B, HSPA1L, HSPA2, HSPA4, HSPA4L, HSPA5, HSPA6, HSPA8, HSPA9, HSPB1, HSPBAP1, HSPBP1, HSPD1, HSPE1, HSPH1, HTATIP2,
HTATSF1, HTR6, HTRA1, HTRA2, HTRA3, HTT, HUS1, HUWE1, HVCN1, HYCC1, HYCC2, HYLS1, HYOU1, HYPK, I3L2F9, IAH1, IARS1, IARS2, IBA57, ICAM1, ICAM2, ICAM3, ICAM5, ICE1, ICE2,
IDE, IDH1, IDH2, IDH3A, IDH3B, IDH3G, IDI1, IDI2, IER3IP1, IFI16, IFI30, IFI35, IFIH1, IFIT1, IFIT2, IFIT3, IFIT5, IFITM1, IFITM2, IFITM3, IFNG, IFNGR1, IFRD1, IFRD2, IFT122,
IFT25, IFT27, IFT57, IGBP1, IGF1R, IGF2BP1, IGF2R, IGFLR1, IGFN1, IGHMBP2, IGSF10, IGSF8, IK, IKBIP, IKBKB, IKBKE, IKBKG, IKZF1, IKZF2, IKZF3, IKZF4, IKZF5, IL16, IL1RAP, IL1RAPL2,
IL23R, IL36R, IL7R, ILDR1, ILF2, ILF3, ILK, ILKAP, IMMT, IMP3, IMP4, IMPA1, IMPA2, IMPACT, IMPDH1, IMPDH2, INA, INF2, ING1, ING2, ING3, ING4, ING5, INKA2, INO80,
INO80B, INO80C, INO80E, INPP1, INPP4A, INPP5B, INPP5D, INPP5F, INPP5K, INPPL1, INSL3, INTS1, INTS10, INTS11, INTS12, INTS13, INTS14, INTS15, INTS2, INTS3, INTS4, INTS5, INTS6, INTS6L, INTS7,
INTS8, INTS9, INVS, IPCEF1, IPO11, IPO13, IPO4, IPO5, IPO7, IPO8, IPO9, IQCB1, IQGAP1, IQGAP2, IQGAP3, IQSEC1, IQSEC2, IRAG2, IRAK1, IRAK3, IRAK4, IREB2, IRF1, IRF2, IRF2BP1,
IRF2BP2, IRF2BPL, IRF3, IRF4, IRF5, IRF8, IRF9, IRGQ, IRS1, IRS2, ISCA1, ISCA2, ISCU, ISG15, ISG20, ISG20L2, ISOC1, ISOC2, IST1, ISY1, ISYNA1, ITCH, ITFG2, ITGA11, ITGA2B,
ITGA4, ITGA5, ITGA7, ITGAD, ITGAL, ITGAM, ITGAX, ITGB1, ITGB2, ITGB7, ITGB8, ITIH1, ITPA, ITPK1, ITPKA, ITPKB, ITPKC, ITPR1, ITPR2, ITPR3, ITPRID2, ITPRIP, ITPRIPL2, ITSN1, ITSN2,
IVD, IVNS1ABP, IWS1, IZUMO4, JADE2, JADE3, JAGN1, JAK1, JAK2, JAK3, JAKMIP1, JAM3, JCHAIN, JMJD1C, JMJD7, JPT1, JPT2, JUN, JUNB, JUND, JUP, KANK1, KANSL1, KANSL2, KANSL3,
KARS1, KAT14, KAT2A, KAT5, KAT6A, KAT6B, KAT7, KAT8, KATNA1, KATNAL1, KATNB1, KBTBD11, KBTBD2, KBTBD4, KBTBD8, KCMF1, KCNA3, KCNAB1, KCNAB2, KCNC1, KCNH2, KCNH3, KCNH4, KCNJ16, KCNK15,
KCNT2, KCNV2, KCTD12, KCTD16, KCTD18, KCTD7, KCTD8, KDELR1, KDELR2, KDM1A, KDM1B, KDM2A, KDM2B, KDM3A, KDM3B, KDM4A, KDM4B, KDM4C, KDM5A, KDM5B, KDM5D, KDM6A, KDR, KDSR, KGD4,
KHDC4, KHDRBS1, KHDRBS2, KHDRBS3, KHNYN, KHSRP, KIAA0232, KIAA0513, KIAA0586, KIAA0825, KIAA0930, KIAA1143, KIAA1191, KIAA1328, KIAA1586, KIAA1755, KIAA2013, KIDINS220, KIF13A, KIF13B, KIF14, KIF15, KIF18A, KIF18B, KIF1A,
KIF1B, KIF1C, KIF20B, KIF21A, KIF21B, KIF22, KIF24, KIF27, KIF2A, KIF2B, KIF2C, KIF3A, KIF3B, KIF3C, KIF5A, KIF5B, KIF5C, KIF7, KIFAP3, KIFBP, KIFC3, KIN, KIR3DL1, KIR3DL2, KIRREL1,
KIT, KLC1, KLC2, KLC3, KLC4, KLF12, KLF13, KLF16, KLF2, KLF6, KLF8, KLHDC3, KLHDC4, KLHL14, KLHL17, KLHL22, KLHL36, KLK3, KLKB1, KM-PA-2, KMO, KMT2A, KMT2C, KMT2D, KMT2E,
KNL1, KNOP1, KPNA1, KPNA2, KPNA3, KPNA4, KPNA5, KPNA6, KPNB1, KRABD5, KRAS, KREMEN1, KRI1, KRIT1, KRR1, KRT1, KRT10, KRT12, KRT13, KRT14, KRT15, KRT16, KRT17, KRT18, KRT19,
KRT2, KRT20, KRT222, KRT24, KRT25, KRT26, KRT27, KRT28, KRT3, KRT31, KRT32, KRT33A, KRT33B, KRT35, KRT36, KRT37, KRT38, KRT39, KRT4, KRT5, KRT6A, KRT6B, KRT6C, KRT7, KRT71,
KRT72, KRT73, KRT74, KRT75, KRT76, KRT77, KRT78, KRT79, KRT8, KRT80, KRT81, KRT83, KRT84, KRT85, KRT86, KRT9, KRTCAP2, KRTCAP3, KSR1, KSR2, KTI12, KTN1, KXD1, KYAT1, KYAT3,
KYNU, L1CAM, L2HGDH, L3MBTL2, L3MBTL3, LACTB, LACTB2, LAGE3, LAIR1, LAIR2, LAMA1, LAMB2, LAMP1, LAMP2, LAMTOR1, LAMTOR2, LAMTOR3, LAMTOR4, LAMTOR5, LANCL1, LANCL2, LANCL3, LAP3, LARP1, LARP1B,
LARP4B, LARP7, LARS1, LARS2, LAS1L, LASP1, LAT2, LATS2, LAX1, LBH, LBR, LCK, LCLAT1, LCMT1, LCN2, LCOR, LCP1, LCP2, LCT, LDAH, LDHA, LDHAL6A, LDHAL6B, LDHB, LDHC,
LDLRAP1, LEF1, LEFTY1, LEMD2, LEMD3, LENG1, LENG8, LENG9, LEO1, LEPROTL1, LETM1, LETMD1, LGALS1, LGALS3, LGALS8, LGALS9, LGALS9B, LGALS9C, LGALSL, LGI4, LGSN, LHPP, LHX3, LHX4, LIAT1,
LIG1, LIG3, LIG4, LILRA1, LILRA2, LILRA3, LILRA4, LILRA6, LILRB1, LILRB2, LILRB3, LILRB4, LILRB5, LIMA1, LIMD1, LIMD2, LIME1, LIMK1, LIMS1, LIN28B, LIN7A, LIN7B, LIN7C, LINC02089, LINS1,
LIPA, LIPE, LIPT2, LITAF, LIX1L, LLPH, LMAN1, LMAN2, LMAN2L, LMBRD1, LMBRD2, LMF1, LMF2, LMNA, LMNB1, LMNB2, LMO7, LMOD3, LMTK2, LNPEP, LNPK, LOC100134091, LOC100996643, LOC101060101, LOC101060440,
LOC728763, LONP1, LONP2, LONRF2, LPAR5, LPCAT1, LPCAT2, LPCAT3, LPCAT4, LPGAT1, LPIN2, LPO, LPP, LPXN, LRATD2, LRBA, LRCH1, LRCH3, LRCH4, LRIF1, LRIG1, LRIG3, LRIT3, LRP1, LRP1B,
LRP2, LRPPRC, LRRC14, LRRC25, LRRC40, LRRC41, LRRC45, LRRC47, LRRC49, LRRC4B, LRRC4C, LRRC57, LRRC59, LRRC63, LRRC7, LRRC8D, LRRCC1, LRRD1, LRRFIP1, LRRFIP2, LRRK2, LRSAM1, LRWD1, LSG1, LSM1,
LSM12, LSM14B, LSM2, LSM3, LSM4, LSM5, LSM6, LSM7, LSP1, LSR, LSS, LST1, LTA4H, LTB4R, LTBP1, LTF, LTN1, LTV1, LUC7L, LUC7L2, LUC7L3, LUM, LUZP1, LUZP2, LXN,
LY6G5B, LY75-CD302, LY86, LY9, LYAR, LYPLA1, LYPLA2, LYPLAL1, LYRM4, LYRM7, LYRM9, LYSMD1, LYSMD2, LYST, LYZ, LZIC, LZTFL1, LZTR1, LZTS1, LZTS2, M1AP, M6PR, MACF1, MACROH2A2, MAD1L1,
MAD2L1, MAD2L1BP, MADD, MAEA, MAF, MAF1, MAFA, MAFF, MAFG, MAFK, MAGEC1, MAGED1, MAGED2, MAGI1, MAGI2, MAGOH, MAGOHB, MAGT1, MAIP1, MAK, MAK16, MALSU1, MALT1, MAMSTR, MAN1A2,
MAN1B1, MAN2A1, MAN2B1, MAN2C1, MANEA, MANF, MAP1LC3A, MAP1LC3B, MAP1LC3B2, MAP1S, MAP2, MAP2K1, MAP2K2, MAP2K3, MAP2K4, MAP2K6, MAP2K7, MAP3K1, MAP3K15, MAP3K2, MAP3K21, MAP3K3, MAP3K4, MAP3K5, MAP3K7,
MAP4, MAP4K1, MAP4K2, MAP4K4, MAP4K5, MAP7, MAP7D1, MAP7D3, MAPK1, MAPK10, MAPK12, MAPK13, MAPK14, MAPK15, MAPK1IP1L, MAPK3, MAPK4, MAPK6, MAPK7, MAPK8, MAPK9, MAPKAP1, MAPKAPK2, MAPKAPK3, MAPKAPK5,
MAPRE1, MAPRE2, MAPRE3, MARCHF2, MARCHF5, MARCKS, MARCKSL1, MARF1, MARK1, MARK2, MARK3, MARK4, MARS1, MAST2, MAST3, MAT1A, MAT2A, MAT2B, MATK, MATR3, MAU2, MAVS, MAX, MAZ, MBD1,
MBD2, MBD3, MBD4, MBLAC2, MBNL1, MBNL2, MBNL3, MBOAT1, MBOAT7, MBP, MCAT, MCCC1, MCCC2, MCEE, MCEMP1, MCFD2, MCL1, MCM10, MCM2, MCM3, MCM3AP, MCM4, MCM5, MCM6, MCM7,
MCM8, MCM9, MCMBP, MCOLN1, MCOLN3, MCRS1, MCTP2, MCTS1, MCU, MCUB, MCUR1, MDC1, MDGA1, MDH1, MDH2, MDM4, MDN1, MDP1, ME2, ME3, MEA1, MEAF6, MEAK7, MECP2, MECR,
MED1, MED11, MED12, MED12L, MED13, MED14, MED15, MED16, MED17, MED18, MED19, MED20, MED22, MED23, MED24, MED25, MED26, MED27, MED30, MED4, MED6, MED7, MED9, MEF2A, MEF2B,
MEF2C, MEF2D, MEFV, MEIS2, MELK, MEN1, MEP1A, MEPCE, MERTK, MESD, MET, METAP1, METAP2, METTL1, METTL13, METTL14, METTL15, METTL16, METTL17, METTL18, METTL25B, METTL2B, METTL3, METTL5, MFAP1,
MFAP4, MFF, MFHAS1, MFN1, MFN2, MFSD1, MFSD6, MFSD8, MGA, MGAT1, MGAT2, MGAT3, MGAT5, MGME1, MGMT, MGST1, MGST2, MGST3, MIA2, MIA3, MIB1, MIB2, MICAL1, MICAL2, MICAL3,
MICALL1, MICOS10, MICOS13, MICU1, MICU2, MIDEAS, MIEF1, MIEN1, MIER1, MIER3, MIF, MIF4GD, MIMS1, MIMS2, MINDY2, MINK1, MIOS, MIPEP, MIR9-1HG, MIS12, MITD1, MITF, MIX23, MKI67, MKLN1,
MKNK1, MKRN2, MLEC, MLH1, MLKL, MLLT1, MLLT6, MLST8, MLX, MLYCD, MMAA, MMAB, MMGT1, MMP3, MMRN1, MMS19, MMUT, MNAT1, MNDA, MNS1, MNT, MOB1A, MOB1B, MOB2, MOB3A,
MOB3B, MOB3C, MOB4, MOCS2, MOCS3, MOGAT2, MOGS, MON1A, MON1B, MON2, MORC2, MORC3, MORC4, MORF4L1, MORF4L2, MOSPD2, MOV10, MPC1, MPC2, MPDU1, MPDZ, MPEG1, MPG, MPHOSPH10, MPHOSPH6,
MPHOSPH8, MPHOSPH9, MPI, MPLKIP, MPO, MPP1, MPP2, MPP7, MPRIP, MPST, MPV17, MRE11, MRFAP1, MRGBP, MRI1, MRM1, MRM2, MRM3, MRNIP, MROH1, MROH2A, MROH7, MRPL1, MRPL10, MRPL11,
MRPL13, MRPL14, MRPL15, MRPL16, MRPL17, MRPL18, MRPL19, MRPL2, MRPL20, MRPL21, MRPL22, MRPL23, MRPL24, MRPL27, MRPL28, MRPL3, MRPL32, MRPL33, MRPL34, MRPL35, MRPL37, MRPL38, MRPL39, MRPL4, MRPL40,
MRPL41, MRPL42, MRPL43, MRPL44, MRPL45, MRPL47, MRPL48, MRPL49, MRPL50, MRPL51, MRPL52, MRPL53, MRPL54, MRPL55, MRPL57, MRPL58, MRPL9, MRPS10, MRPS11, MRPS12, MRPS14, MRPS15, MRPS16, MRPS17, MRPS18A,
MRPS18B, MRPS2, MRPS21, MRPS22, MRPS23, MRPS24, MRPS25, MRPS26, MRPS27, MRPS28, MRPS31, MRPS33, MRPS34, MRPS35, MRPS5, MRPS6, MRPS7, MRPS9, MRRF, MRTFA, MRTFB, MRTO4, MS4A1, MSANTD4, MSGN1,
MSH2, MSH3, MSH6, MSI1, MSI2, MSL1, MSL2, MSL3, MSMO1, MSN, MSRA, MSTO1, MT-ATP6, MT-ATP8, MT-CO1, MT-CO2, MT-CO3, MT-CYB, MT-ND1, MT-ND2, MT-ND3, MT-ND4, MT-ND5, MT-ND6, MTA1,
MTA2, MTA3, MTAP, MTBP, MTCH1, MTCH2, MTCL1, MTCL2, MTDH, MTERF4, MTF2, MTFMT, MTFP1, MTFR1L, MTHFD1, MTHFD1L, MTHFR, MTHFS, MTHFSD, MTIF2, MTIF3, MTM1, MTMR1, MTMR10, MTMR11,
MTMR12, MTMR14, MTMR3, MTMR4, MTMR6, MTMR9, MTNAP1, MTO1, MTOR, MTPAP, MTPN, MTR, MTRES1, MTREX, MTRF1L, MTRFR, MTSS1, MTSS2, MTTP, MTUS1, MTX1, MTX2, MTX3, MUL1, MUM1,
MUSTN1, MVB12A, MVD, MVK, MVP, MX1, MX2, MXRA7, MYADM, MYBBP1A, MYBL1, MYBPC1, MYBPC3, MYC, MYCBP, MYCBP2, MYCBPAP, MYD88, MYDGF, MYEF2, MYG1, MYH1, MYH10, MYH11, MYH13,
MYH14, MYH15, MYH2, MYH3, MYH6, MYH7, MYH7B, MYH8, MYH9, MYL10, MYL12A, MYL12B, MYL2, MYL5, MYL6, MYL6B, MYL9, MYLK2, MYLK3, MYLK4, MYO10, MYO15A, MYO18A, MYO1A, MYO1B,
MYO1C, MYO1D, MYO1E, MYO1F, MYO1G, MYO5A, MYO5B, MYO5C, MYO7A, MYO7B, MYO9A, MYO9B, MYOCD, MYOF, MYOM3, MYSM1, MZB1, MZT2A, MZT2B, N4BP1, N4BP2L1, N4BP2L2, N4BP3, NAA10, NAA11,
NAA15, NAA16, NAA20, NAA25, NAA30, NAA35, NAA38, NAA50, NAA80, NAAA, NAB1, NAB2, NACA, NACC1, NACC2, NADK, NADSYN1, NAE1, NAGA, NAGK, NAGPA, NAGS, NALF2, NAMPT, NAMPTP1,
NANS, NAP1L1, NAP1L4, NAPA, NAPB, NAPG, NAPRT, NARF, NARS1, NARS2, NASP, NAT1, NAT10, NAT14, NAV1, NAV2, NAXD, NAXE, NBAS, NBEA, NBEAL1, NBEAL2, NBN, NBPF10, NBPF11,
NBPF12, NBPF14, NBPF15, NBPF20, NBR1, NCALD, NCAPD2, NCAPG, NCAPH2, NCBP1, NCBP2, NCBP3, NCDN, NCEH1, NCF1, NCF2, NCF4, NCK1, NCK2, NCKAP1, NCKAP1L, NCKIPSD, NCLN, NCOA2, NCOA3,
NCOA5, NCOA6, NCOA7, NCOR1, NCOR2, NCSTN, NDC1, NDC80, NDE1, NDEL1, NDOR1, NDRG1, NDRG2, NDRG3, NDRG4, NDUFA1, NDUFA10, NDUFA11, NDUFA12, NDUFA13, NDUFA2, NDUFA3, NDUFA5, NDUFA6, NDUFA7,
NDUFA8, NDUFA9, NDUFAB1, NDUFAF1, NDUFAF2, NDUFAF3, NDUFAF4, NDUFAF5, NDUFAF6, NDUFAF7, NDUFB1, NDUFB10, NDUFB11, NDUFB3, NDUFB4, NDUFB5, NDUFB6, NDUFB7, NDUFB8, NDUFB9, NDUFC1, NDUFC2, NDUFS1, NDUFS2, NDUFS3,
NDUFS4, NDUFS5, NDUFS6, NDUFS7, NDUFS8, NDUFV1, NDUFV2, NDUFV3, NEB, NEBL, NECAP1, NECAP2, NEDD1, NEDD4, NEDD4L, NEDD8, NEDD9, NEFH, NEFM, NEIL1, NEIL2, NEK1, NEK2, NEK4, NEK6,
NEK7, NEK9, NELFA, NELFB, NELFCD, NELFE, NEMF, NEMP1, NEMP2, NES, NETO1, NETO2, NEURL4, NEXN, NF1, NF2, NFAT5, NFATC1, NFATC2, NFATC2IP, NFATC3, NFATC4, NFIA, NFIB, NFIC,
NFIX, NFKB1, NFKB2, NFKBIA, NFKBIB, NFKBID, NFKBIE, NFKBIL1, NFRKB, NFS1, NFX1, NFXL1, NFYA, NFYB, NFYC, NGDN, NGLY1, NHEJ1, NHERF1, NHERF2, NHERF4, NHLRC2, NHP2, NIBAN1, NIBAN2,
NIBAN3, NIF3L1, NIFK, NIN, NIP7, NIPA1, NIPBL, NIPSNAP1, NIPSNAP2, NIPSNAP3A, NIPSNAP3B, NISCH, NIT1, NIT2, NKAP, NKAPL, NKRF, NKTR, NKX2-8, NLE1, NLK, NLN, NLRC5, NLRP1, NLRP13,
NLRP7, NLRX1, NMD3, NME1, NME1-NME2, NME3, NME6, NME7, NMI, NMNAT1, NMRAL1, NMT1, NMT2, NNT, NOA1, NOAZFP, NOB1, NOC2L, NOC3L, NOC4L, NOL10, NOL11, NOL12, NOL6, NOL7,
NOL8, NOL9, NOLC1, NOM1, NOMO1, NOMO2, NOMO3, NONO, NOP10, NOP14, NOP16, NOP2, NOP53, NOP56, NOP58, NOP9, NOS1AP, NOS2, NOSIP, NOSTRIN, NOTCH1, NOTCH2, NOVA2, NOX1, NOX3,
NPAT, NPC1, NPC1L1, NPC2, NPEPL1, NPEPPS, NPHP4, NPLOC4, NPM1, NPM3, NPNT, NPRL2, NPRL3, NPTN, NQO2, NR1H2, NR2C2, NR2C2AP, NR3C1, NR3C2, NRAS, NRBF2, NRBP1, NRDC, NRDE2,
NRF1, NRGN, NRIP1, NRM, NSA2, NSD3, NSDHL, NSF, NSFL1C, NSL1, NSMAF, NSMCE1, NSMCE2, NSMCE3, NSMCE4A, NSUN2, NSUN4, NSUN5, NSUN6, NSUN7, NT5C, NT5C2, NT5C3A, NT5C3B, NT5DC1,
NT5DC3, NT5E, NTAN1, NTHL1, NTMT1, NTPCR, NUAK1, NUB1, NUBP1, NUBP2, NUBPL, NUCB1, NUCB2, NUCKS1, NUCLEOLIN, NUDC, NUDCD1, NUDCD2, NUDCD3, NUDT1, NUDT10, NUDT11, NUDT16, NUDT16L1, NUDT18,
NUDT19, NUDT2, NUDT21, NUDT4, NUDT5, NUDT9, NUFIP2, NUMA1, NUMB, NUMBL, NUP107, NUP133, NUP153, NUP155, NUP160, NUP188, NUP205, NUP210, NUP214, NUP35, NUP37, NUP42, NUP43, NUP50, NUP54,
NUP58, NUP62, NUP85, NUP88, NUP93, NUP98, NUTF2, NVL, NXF1, NXT2, NYAP1, OARD1, OAS1, OAS2, OAS3, OAT, OBI1, OCIAD1, OCIAD2, OCRL, OCSTAMP, ODAD3, ODF2, ODR4, OFD1,
OGA, OGDH, OGDHL, OGFOD1, OGFR, OGFRL1, OGG1, OGN, OGT, OLA1, OLFM3, OLFM4, OMA1, OPA1, OPA3, OPHN1, OPTC, OPTN, OR13C8, OR1L3, OR2AE1, ORAI1, ORC2, ORC3, ORC4,
ORC5, ORMDL1, ORMDL2, ORMDL3, OS9, OSBP, OSBP2, OSBPL10, OSBPL11, OSBPL2, OSBPL3, OSBPL5, OSBPL7, OSBPL8, OSBPL9, OSGEP, OSGEPL1, OSGIN2, OSTC, OSTF1, OSTM1, OTC, OTOA, OTOF, OTOG,
OTUB1, OTUB2, OTUD1, OTUD3, OTUD4, OTUD5, OTUD6B, OTUD7A, OTULIN, OTULINL, OXA1L, OXCT1, OXCT2, OXLD1, OXNAD1, OXR1, OXSM, OXSR1, P2RX4, P2RX7, P2RY8, P3H1, P4HB, PA2G4, PAAF1,
PABPC1, PABPC1L, PABPC1L2A, PABPC1L2B, PABPC3, PABPC4, PABPC5, PABPN1, PABPN1L, PACC1, PACS1, PACS2, PACSIN1, PACSIN2, PADI2, PADI3, PADI4, PAEP, PAF1, PAFAH1B1, PAFAH1B2, PAFAH1B3, PAG1, PAGR1, PAICS,
PAIP1, PAIP2, PAK1, PAK1IP1, PAK2, PAK3, PALD1, PALM2AKAP2, PALS2, PAM16, PAN2, PAN3, PANK2, PANK3, PANK4, PANX1, PAPLN, PAPOLA, PAPOLB, PAPOLG, PAPSS1, PAPSS2, PARG, PARK7, PARL,
PARM1, PARN, PARP1, PARP10, PARP12, PARP16, PARP4, PARP9, PARPBP, PARS2, PARVA, PARVB, PARVG, PASK, PATJ, PATL1, PATZ1, PAWR, PAX2, PAX3, PAX5, PAX7, PAX9, PAXBP1, PAXIP1,
PAXX, PBDC1, PBRM1, PBX1, PBX2, PBX3, PBXIP1, PCARE, PCBD1, PCBD2, PCBP1, PCBP2, PCBP3, PCBP4, PCCA, PCCB, PCDH11X, PCDH11Y, PCDH15, PCDH18, PCDHB2, PCF11, PCGF2, PCGF6, PCID2,
PCIF1, PCK1, PCK2, PCLO, PCM1, PCMT1, PCMTD1, PCNA, PCNP, PCNT, PCNX4, PCOLCE2, PCTP, PCYOX1, PCYOX1L, PCYT1A, PCYT1B, PCYT2, PDAP1, PDC, PDCD10, PDCD11, PDCD2, PDCD2L, PDCD4,
PDCD5, PDCD6, PDCD6IP, PDCD7, PDCL3, PDE12, PDE4A, PDE4B, PDE4D, PDE4DIP, PDE6D, PDE9A, PDGFRA, PDGFRB, PDHA1, PDHA2, PDHB, PDHX, PDIA2, PDIA3, PDIA4, PDIA5, PDIA6, PDK1, PDK2,
PDK3, PDK4, PDLIM1, PDLIM2, PDLIM5, PDP1, PDPK1, PDPR, PDRG1, PDS5A, PDS5B, PDSS2, PDXDC1, PDXK, PDXP, PDZD4, PDZRN3, PEA15, PEBP1, PECR, PEDS1, PEF1, PEG10, PEG3, PELO,
PELP1, PEPD, PES1, PET100, PEX1, PEX10, PEX11B, PEX14, PEX16, PEX19, PEX3, PEX5, PEX6, PF4, PF4V1, PFAS, PFDN1, PFDN2, PFDN4, PFDN5, PFDN6, PFKFB1, PFKFB2, PFKFB3, PFKFB4,
PFKL, PFKM, PFKP, PFN1, PFN2, PFN3, PGAM1, PGAM2, PGAM4, PGAP4, PGBD3, PGD, PGGHG, PGGT1B, PGK1, PGK2, PGLS, PGM1, PGM2, PGM2L1, PGM5, PGP, PGR, PGRMC1, PGS1,
PHACTR2, PHACTR4, PHAX, PHB1, PHB2, PHC1, PHC2, PHC3, PHF1, PHF10, PHF11, PHF14, PHF2, PHF20, PHF20L1, PHF23, PHF3, PHF5A, PHF6, PHF8, PHGDH, PHIP, PHKA2, PHKB, PHKG2,
PHLDB2, PHLDB3, PHLPP2, PHPT1, PHRF1, PHYKPL, PI4K2B, PI4KA, PI4KB, PIAS1, PIAS2, PIAS4, PIBF1, PICALM, PIEZO1, PIF1, PIGA, PIGB, PIGG, PIGK, PIGS, PIGT, PIGU, PIH1D1, PIK3AP1,
PIK3C2A, PIK3C2B, PIK3C3, PIK3CA, PIK3CB, PIK3CD, PIK3CG, PIK3R1, PIK3R2, PIK3R3, PIK3R4, PIKFYVE, PIN1, PIN4, PIP, PIP4K2A, PIP4K2B, PIP4K2C, PIP4P1, PIP4P2, PIP5K1A, PIP5K1C, PISD, PITHD1, PITPNA,
PITPNB, PITPNM1, PITPNM2, PITRM1, PJA2, PKD1, PKD1L1, PKDREJ, PKIB, PKIG, PKLR, PKM, PKN1, PKN2, PKN3, PKNOX1, PLA1A, PLA2G4A, PLAA, PLAC8, PLBD1, PLBD2, PLCB1, PLCB2, PLCB3,
PLCG1, PLCG2, PLCH1, PLCL2, PLCXD2, PLD2, PLD3, PLD4, PLD5, PLD6, PLEC, PLEK, PLEKHA1, PLEKHA2, PLEKHA5, PLEKHD1, PLEKHF1, PLEKHF2, PLEKHG1, PLEKHG2, PLEKHG3, PLEKHG4, PLEKHH1, PLEKHH2, PLEKHH3,
PLEKHM1, PLEKHM2, PLEKHO1, PLEKHO2, PLGRKT, PLIN3, PLOD3, PLP2, PLPBP, PLRG1, PLS1, PLS3, PLSCR1, PLSCR3, PLXNB1, PLXNB2, PLXNB3, PLXNC1, PLXND1, PM20D2, PMF1, PML, PMM1, PMM2, PMPCA,
PMPCB, PMS2, PMVK, PNISR, PNKD, PNKP, PNMA3, PNMA6A, PNMA6B, PNN, PNO1, PNP, PNPLA1, PNPLA2, PNPLA6, PNPLA7, PNPLA8, PNPO, PNPT1, POC1B, POC5, PODXL, POF1B, POFUT1, POGK,
POGLUT1, POGLUT2, POGLUT3, POGZ, POLA1, POLA2, POLB, POLD1, POLD2, POLD3, POLD4, POLDIP3, POLE3, POLG, POLK, POLL, POLM, POLR1A, POLR1B, POLR1C, POLR1E, POLR1F, POLR1G, POLR2A, POLR2B,
POLR2C, POLR2D, POLR2E, POLR2F, POLR2G, POLR2H, POLR2I, POLR2J, POLR2J3, POLR2K, POLR2L, POLR3A, POLR3B, POLR3C, POLR3D, POLR3E, POLR3F, POLR3K, POM121, POM121C, POMT2, POMZP3, POP1, POP4, POP7,
POR, POSTN, POT1, POTEB, POTEC, POTEF, POTEG, POTEH, POTEI, POTEJ, POTEM, POU2F1, POU2F2, POU2F3, PPA1, PPA2, PPAN-P2RY11, PPARD, PPAT, PPBP, PPCS, PPFIA1, PPFIA3, PPFIBP1, PPFIBP2,
PPHLN1, PPIA, PPIAL4C, PPIAL4G, PPIB, PPIC, PPID, PPIE, PPIF, PPIG, PPIH, PPIL1, PPIL2, PPIL3, PPIL4, PPIL6, PPIP5K1, PPIP5K2, PPL, PPM1A, PPM1B, PPM1D, PPM1F, PPM1G, PPM1J,
PPM1K, PPME1, PPOX, PPP1CA, PPP1CB, PPP1CC, PPP1R10, PPP1R11, PPP1R12A, PPP1R12B, PPP1R12C, PPP1R13L, PPP1R14A, PPP1R14B, PPP1R15B, PPP1R16B, PPP1R18, PPP1R2, PPP1R21, PPP1R35, PPP1R36, PPP1R37, PPP1R3D, PPP1R7, PPP1R8,
PPP1R9A, PPP2CA, PPP2CB, PPP2R1A, PPP2R1B, PPP2R2A, PPP2R2B, PPP2R2C, PPP2R2D, PPP2R3A, PPP2R3C, PPP2R5A, PPP2R5B, PPP2R5C, PPP2R5D, PPP2R5E, PPP3CA, PPP3CB, PPP3CC, PPP3R1, PPP4C, PPP4R1, PPP4R2, PPP4R3A, PPP4R3B,
PPP4R4, PPP5C, PPP5D1P, PPP6C, PPP6R1, PPP6R2, PPP6R3, PPT1, PPTC7, PPWD1, PQBP1, PRAF2, PRAG1, PRAM1, PRCC, PRCP, PRDM10, PRDM15, PRDM2, PRDX1, PRDX2, PRDX3, PRDX4, PRDX5, PRDX6,
PREB, PREP, PREPL, PREX1, PREX2, PRF1, PRG2, PRICKLE1, PRICKLE2, PRICKLE3, PRIM1, PRKAA1, PRKAA2, PRKAB1, PRKAB2, PRKACA, PRKACB, PRKACG, PRKAG1, PRKAG2, PRKAR1A, PRKAR1B, PRKAR2A, PRKAR2B, PRKCA,
PRKCB, PRKCD, PRKCE, PRKCG, PRKCH, PRKCI, PRKCQ, PRKCSH, PRKCZ, PRKD1, PRKD2, PRKD3, PRKG1, PRKG2, PRKRA, PRKRIP1, PRKX, PRMT1, PRMT3, PRMT5, PRMT6, PRMT8, PRORP, PROSER3, PRP4K,
PRPF18, PRPF19, PRPF3, PRPF31, PRPF38A, PRPF38B, PRPF39, PRPF4, PRPF40A, PRPF40B, PRPF6, PRPF8, PRPH, PRPS1, PRPS1L1, PRPS2, PRPSAP1, PRPSAP2, PRR11, PRR12, PRR14, PRR14L, PRRC1, PRRC2A, PRRC2B,
PRRC2C, PRRG1, PRSS1, PRTFDC1, PRTN3, PRUNE1, PRUNE2, PRX, PRXL2B, PSAP, PSAT1, PSD3, PSD4, PSEN1, PSEN2, PSIP1, PSMA1, PSMA2, PSMA3, PSMA4, PSMA5, PSMA6, PSMA7, PSMA8, PSMB1,
PSMB10, PSMB2, PSMB3, PSMB4, PSMB6, PSMB7, PSMB8, PSMB9, PSMC1, PSMC2, PSMC3, PSMC4, PSMC5, PSMC6, PSMD1, PSMD10, PSMD11, PSMD12, PSMD13, PSMD14, PSMD2, PSMD3, PSMD4, PSMD5, PSMD6,
PSMD7, PSMD8, PSMD9, PSME1, PSME2, PSME3, PSME3IP1, PSME4, PSMF1, PSMG1, PSMG2, PSMG3, PSMG4, PSPC1, PSPH, PSTPIP1, PTAR1, PTBP1, PTBP2, PTBP3, PTCD1, PTCD3, PTCH2, PTDSS1, PTDSS2,
PTEN, PTER, PTGES2, PTGES3, PTGES3L-AARSD1, PTGS1, PTK2, PTK2B, PTK6, PTMA, PTMS, PTP4A1, PTP4A2, PTPA, PTPDC1, PTPMT1, PTPN1, PTPN11, PTPN12, PTPN13, PTPN2, PTPN22, PTPN23, PTPN4, PTPN6,
PTPN7, PTPN9, PTPRA, PTPRB, PTPRC, PTPRCAP, PTPRD, PTPRE, PTPRF, PTPRJ, PTRH2, PTRHD1, PUDP, PUF60, PUM1, PUM2, PUM3, PURA, PURB, PURG, PUS1, PUS7, PUS7L, PUSL1, PVR

Gene set: B-lymphocyte
